acute asthma
Mus musculus, Alliance of Genome Resources disease annotations

An asthma that is characterized by severe and sudden onset of increasing wheezing, airways closing, smooth muscle contraction, mucus plugging and lower airway edema that may be reversible upon treatment.

Identifier: DOID:0080810
Parent terms: is a asthma
Child terms with annotated genes: status asthmaticus (3)
Evidence codes: IEA electronic annotation

Associated genes (2):
- Il1rl1 (interleukin 1 receptor-like 1): implicated via orthology, IEA based on IL1RL1 (Hsa) | marker via orthology, IEA based on IL1RL1 (Hsa)
- Cysltr1 (cysteinyl leukotriene receptor 1): implicated via orthology, IEA based on CYSLTR1 (Hsa)

Further genes annotated to more specific terms (3):
- Il5 (interleukin 5)
- Il1b (interleukin 1 beta)
- Mpo (myeloperoxidase)
